lower leg dermis
Mus musculus, Alliance of Genome Resources curated wild-type expression

Identifier: EMAPA:18157
Parent terms: part of lower leg skin; part of hindlimb dermis
Aspect: anatomical structure

Genes expressed here (1):
- Fgf10 (fibroblast growth factor 10): (TS22, RNA in situ) PMID:16123981
